Disease: Leber congenital amaurosis 9
Species: Drosophila melanogaster
Database: Alliance of Genome Resources disease annotations
Description: A Leber congenital amaurosis that has material basis in mutation in the NMNAT1 gene on chromosome 1p36.
Identifier: DOID:0110005
Synonyms: amaurosis congenita of Leber, type 9; LCA9; Leber congenital amaurosis, type 9
Parent terms: is a autosomal recessive disease; is a Leber congenital amaurosis
Evidence codes: IEA electronic annotation

Associated genes (1):
- Nmnat (Nicotinamide mononucleotide adenylyltransferase): implicated via orthology, IEA based on NMNAT1 (Hsa), Nmnat1 (Mmu)
